Dictyoglomus turgidum DSM 6724: curated Gene Ontology annotations
Source: UniProt-GOA
Evidence codes: EXP inferred from experiment

cellobiose epimerase activity (molecular function, GO:0047736)
- Dtur_0652 (Cellobiose 2-epimerase): enables, EXP PMID:22782272
